Organism: Homo sapiens
Source: Enrichr library Rummagene signatures
Set type: gene sets mined from supplementary tables of open-access papers
Resource: https://rummagene.com/

Labelled down (125):
PPP1R3C, CHSY1, PIK3C3, PLAT, STAT2, RPLP0P6, HERC1, HIF1A, RPLP0, ATP1A2, SEMA6D, SMAD4, HEXB, LAMP2, UBE2C, HMGB1, PI4KA, CPE, HADHA, TYK2, MAN1A1, DLST, ATP2A2, ARPC3, HMOX1,
NFATC4, ACVR1, ITGB1, GOT2, PTGES, UCHL1, SDHD, FUT8, ENPP1, SHC1, ASAP1, PISD, SLC25A5, TNC, NOTCH2, ARG2, MTAP, GPX4, ITGA5, ID2, UAP1, THBS1, SEC22B, ATF4, GUSB,
PIGK, GANAB, SERPING1, YWHAH, PAPSS2, COL11A1, BUB3, PTDSS1, FMO1, PPP2R1A, VCL, CD55, ABCG2, BMP4, ITGA2B, SFRP4, HSP90AA1, ATP6V1H, HSPA5, RELA, DLD, KIT, CD81, EPHA4, PPM1A,
NLGN3, B3GNT5, QDPR, CLTC, PSME1, CLN5, PAFAH1B1, VDAC3, PSD, ACLY, RAB22A, CFH, APH1A, ITGB5, SGMS1, CALM1, HSP90AA4P, SRC, APP, HDAC2, NEO1, CXCL12, UBE2W, GPI, CS,
GNAS, PSMB4, NFKB1, FGD1, CRY1, SERPINA1, EDNRA, NCSTN, ORC4, HYAL2, NEFL, CRK, CYBA, DNMT1, EFNA1, RDX, SGPP1, TBK1, SQLE, CDK4, MAGI3, CYP51A1, IDH3B, RPL14, YWHAZ

Gene set: PMC3102668-pone.0019774.s021.xls-LR2 Vs LR1-down Regulation-Human Gene
Study: PMC3102668
